Term: spinocerebellar ataxia 6
Species: Homo sapiens
Database: DISEASES (Jensen lab), knowledge channel; confidence from 1 to 5
Description: An autosomal dominant cerebellar ataxia that is characterized by progressive ataxia, has material basis in mutation in the CACNA1A gene.
Identifier: DOID:0050956
Synonyms: SCA6; spinocerebellar ataxia type 6
Parent terms: is a autosomal dominant cerebellar ataxia

Genes annotated directly (1):
- CACNA1A (calcium voltage-gated channel subunit alpha1 A): confidence 5, MedlinePlus
